Organism: Danio rerio
Source: ZFIN single-gene phenotypes, by affected structure or process
Aspect: zebrafish anatomy

Genes whose perturbation gives this phenotype (2):
- chd7 (chromodomain helicase DNA binding protein 7): (neuroblast decreased amount) TU + MO8-chd7 ZDB-PUB-160716-5
- nkx2-3 (NK2 homeobox 3): (absence of anatomical entity) TU + MO2-nkx2.3 ZDB-PUB-231201-6

Phenotype: epibranchial cartilage
Pharyngeal arch cartilage that is bilaterally paired small rod-like cartilage which articulates laterally with ceratobranchial cartilage or bone.
Identifier: ZFA:0001527
Synonyms: epibranchial cartilages
Parent terms: is a pharyngeal arch cartilage; part of pharyngeal arch 3-7 skeleton
